MP_INCREASED_PERCENT_BODY_FAT_BODY_WEIGHT
Mus musculus, MSigDB 2026.2.Mm, Mammalian Phenotype Ontology

more fat, relative to controls, expressed as a percentage of total body weight

Exact source: MP:0005458

Members (59):
- a (nonagouti)
- Adipoq (adiponectin, C1Q and collagen domain containing)
- Adipor1 (adiponectin receptor 1)
- Adra1b (adrenergic receptor, alpha 1b)
- Adrb3 (adrenergic receptor, beta 3)
- Alkbh7 (alkB homolog 7)
- Ar (androgen receptor)
- Arl6 (ADP-ribosylation factor-like 6)
- Asnsd1 (asparagine synthetase domain containing 1)
- Brs3 (bombesin-like receptor 3)
- Bsx (brain specific homeobox)
- C1qtnf9 (C1q and tumor necrosis factor related protein 9)
- Camk2b (calcium/calmodulin-dependent protein kinase II, beta)
- Camkk2 (calcium/calmodulin-dependent protein kinase kinase 2, beta)
- Ccl2 (C-C motif chemokine ligand 2)
- Cep19 (centrosomal protein 19)
- Clock (clock circadian regulator)
- Col2a1 (collagen, type II, alpha 1)
- Dgki (diacylglycerol kinase, iota)
- Drd3 (dopamine receptor D3)
- Enho (energy homeostasis associated)
- Foxo1 (forkhead box O1)
- Ghr (growth hormone receptor)
- Gm26330 (predicted gene, 26330)
- Gpm6a (glycoprotein m6a)
- Gpr12 (G-protein coupled receptor 12)
- Gpr37 (G protein-coupled receptor 37)
- Gpr39 (G protein-coupled receptor 39)
- Grm8 (glutamate receptor, metabotropic 8)
- Hacl1 (2-hydroxyacyl-CoA lyase 1)
- Htr2c (5-hydroxytryptamine (serotonin) receptor 2C)
- Il18 (interleukin 18)
- Il1r1 (interleukin 1 receptor, type I)
- Kdm3a (lysine (K)-specific demethylase 3A)
- Ksr2 (kinase suppressor of ras 2)
- Ldlr (low density lipoprotein receptor)
- Lep (leptin)
- Lepr (leptin receptor)
- Lrrn3 (leucine rich repeat protein 3, neuronal)
- Mc3r (melanocortin 3 receptor)
- Mc4r (melanocortin 4 receptor)
- Mmp14 (matrix metallopeptidase 14 (membrane-inserted))
- Mrap2 (melanocortin 2 receptor accessory protein 2)
- Ncor2 (nuclear receptor co-repressor 2)
- Nhlh2 (nescient helix loop helix 2)
- Npy1r (neuropeptide Y receptor Y1)
- Oprm1 (opioid receptor, mu 1)
- Pgap4 (post-GPI attachment to proteins GalNAc transferase 4)
- Ppargc1a (peroxisome proliferative activated receptor, gamma, coactivator 1 alpha)
- Prep (prolyl endopeptidase)
- Prlhr (prolactin releasing hormone receptor)
- Pyy (peptide YY)
- Rdh1 (retinol dehydrogenase 1 (all trans))
- Retsat (retinol saturase (all trans retinol 13,14 reductase))
- Sat1 (spermidine/spermine N1-acetyl transferase 1)
- Terf2ip (telomeric repeat binding factor 2, interacting protein)
- Tsn (translin)
- Wdr11 (WD repeat domain 11)
- Zeb1 (zinc finger E-box binding homeobox 1)
